Organism: Saccharomyces cerevisiae S288C
Source: Gene Ontology annotations
Aspect: biological process
Evidence codes: IMP mutant phenotype

Genes annotated directly (1):
- BIM1 (microtubule-binding protein BIM1): involved in, IMP (has input BIK1) PMID:29576319

GO term: protein localization to microtubule plus-end
A process in which a protein is transported to, or maintained in, a location at a microtubule plus-end.
Identifier: GO:1904825
Synonyms: protein localisation to microtubule plus-end
Parent terms: is a protein localization to microtubule end
